# congenital hypomyelinating neuropathy 2

Organism: Danio rerio
Source: Alliance of Genome Resources disease annotations
Evidence codes: IEA electronic annotation

A congenital hypomyelinating neuropathy that has material basis in heterozygous mutation in the MPZ gene on chromosome 1q23.

Associated genes (1):
- mpz (myelin protein zero): implicated via orthology, IEA based on MPZ (Hsa), Mpz (Mmu)

Identifier: DOID:0070679
Synonyms: CHN2
Parent terms: is a autosomal dominant disease; is a congenital hypomyelinating neuropathy
